Set: increased interleukin-12b secretion
Species: Mus musculus (genes given as human orthologs)
Database: Harmonizome dataset MPO Gene-Phenotype Associations
Description: increase in the production or release of the p40 cytokine subunit that is a component of both interleukin-12 and interleukin-23 (Mammalian Phenotype Ontology, MP_0008669)
Link: http://www.informatics.jax.org/searches/Phat.cgi?id=MP:0008669
Set type: phenotype
Association: gene-phenotype associations from phenotyping studies of knockout mice
Measurement: association by various assays depending on phenotype

Genes (11):
ARRB2, CD200R1, IRAK3, LGALS3, MAP3K8, MEFV, NFIL3, NFKBID, TNIP1, UNC93B1, ZC3H12A
